Organism: Rattus norvegicus
Source: Alliance of Genome Resources disease annotations
Evidence codes: IAGP association of genotype and phenotype; IDA direct assay; IEA electronic annotation; IEP expression pattern; IMP mutant phenotype

Associated genes (14):
- Fcgr2a (Fc gamma receptor 2A): implicated, IAGP PMID:16482158
- Magi2 (membrane associated guanylate kinase, WW and PDZ domain containing 2): marker, IEP PMID:28539383
- Mtor (mechanistic target of rapamycin kinase): implicated, IMP PMID:21403644
- Il1rn (interleukin 1 receptor antagonist): implicated via orthology, IEA based on IL1RN (Hsa)
- Ccr5 (C-C motif chemokine receptor 5): marker via orthology, IEA based on CCR5 (Hsa)
- Ccl2 (C-C motif chemokine ligand 2): implicated, IMP PMID:8903512; IDA PMID:17314328
- Mmp12 (matrix metallopeptidase 12): marker, IEP PMID:20488952 | implicated, IMP PMID:12626598
- Ccl3 (C-C motif chemokine ligand 3): marker via orthology, IEA based on CCL3 (Hsa) | marker, IEP PMID:17898087
- Jund (JunD proto-oncogene, AP-1 transcription factor subunit): marker, IEP PMID:18443593
- Mmp9 (matrix metallopeptidase 9): marker, IEP PMID:16046515
- Il1b (interleukin 1 beta): implicated, IDA PMID:19959716
- Ackr1 (atypical chemokine receptor 1 (Duffy blood group)): marker via orthology, IEA based on ACKR1 (Hsa)
- Csf1r (colony stimulating factor 1 receptor): implicated, IMP PMID:23408165
- Mmp3 (matrix metallopeptidase 3): marker, IEP PMID:11095647

Disease: crescentic glomerulonephritis
A syndrome of the kidney that is characterized by a rapid loss of renal function involving severe injury to the kidneys' glomeruli, with many of the glomeruli containing characteristic glomerular crescents (crescent-shaped scars).
Identifier: DOID:13139
Synonyms: RPGN
Parent terms: is a acute proliferative glomerulonephritis; is a syndrome; is a rapidly progressive glomerulonephritis
